Gene list: regulation of vascular endothelial growth factor signaling pathway (GO:1900746)
Species: Danio rerio
Database: FishEnrichr library GO Biological Process GeneRIF
Set type: genes linked to the term through PubMed papers that mention both

Genes (14):
dll4, dre-mir-9-1, etsrp, flt1, ftr82, gspt1l, ldb2a, lepa, notch1a, rspo1, vegfaa, vegfc, vegfd, wnt16
